Phenotype: muscle cell of lateral oblique dorsal muscle 46a
Species: Drosophila melanogaster
Database: FlyBase phenotype annotations (phenotypic class, or the anatomical structure affected)
Description: Any muscle cell (FBbt:00005074) that is part of some lateral oblique dorsal muscle 46a (FBbt:00058891).
Identifier: FBbt:00003370
Synonyms: DVM 46a cell
Parent terms: is a lateral oblique dorsal muscle cell; part of lateral oblique dorsal muscle 46a

Genes whose perturbation gives this phenotype (2):
- vtw (vertical wings): vtw<1> PMID:410901; vtw<2> PMID:410901
- wupA (wings up A): wupA<hdp-3> PMID:8052239; wupA<hdp-2> PMID:410901; wupA<hdp-2> PMID:1899228
